phosphatidylglycerol biosynthetic process
Schizosaccharomyces pombe, Gene Ontology annotations

The chemical reactions and pathways resulting in the formation of phosphatidylglycerols, any of a class of phospholipids in which the phosphatidyl group is esterified to the hydroxyl group of glycerol.

Identifier: GO:0006655
Synonyms: phosphatidylglycerol anabolism; phosphatidylglycerol biosynthesis; phosphatidylglycerol formation; phosphatidylglycerol synthesis
Parent terms: is a phosphatidylglycerol metabolic process; is a glycerophospholipid biosynthetic process
Child terms with annotated genes: cardiolipin biosynthetic process (4)
Aspect: biological process
Evidence codes: IEA electronic annotation

Genes annotated directly (2):
- pgs1 (CDP-diacylglycerol--glycerol-3-phosphate 3-phosphatidyltransferase): involved in, IEA
- gep4 (cardiolipin synthase PGP phosphatase domain-containing Gep4): involved in, IEA

Further genes annotated to more specific terms (2):
- crd1 (cardiolipin synthase/ hydrolase fusion protein Crd1;mitochondrial hydrolase, N-terminal portion of Crd1 fusion protein)
- tam41 (putative protein Tam41)
